# tRNA (guanine(10)-N2)-methyltransferase activity

Organism: Sus scrofa
Source: Gene Ontology annotations
Aspect: molecular function
Evidence codes: IEA electronic annotation

Catalysis of the reaction: guanosine(10) in tRNA + S-adenosyl-L-methionine = H+ + N(2)-methylguanosine(10) in tRNA + S-adenosyl-L-homocysteine.

Genes annotated directly (1):
- TRMT11 (tRNA methyltransferase 11 homolog): enables, IEA

Identifier: GO:0160102
Synonyms: tRNA (guanine(10)-N(2))-methyltransferase activity; tRNA (guanosine(10)-N(2))-methyltransferase activity
Parent terms: is a N-methyltransferase activity; is a tRNA (guanine) methyltransferase activity
